# BG981369

Organism: Homo sapiens
Source: LncTarD

Negatively regulated targets (1):
- SOX4 (SRY-box transcription factor 4): Gastric cancer, cell proliferation(-);cell migration(-);cell invasion(-);apoptosis process(+); PMID 29398692
